Organism: Mus musculus (genes given as human orthologs)
Source: Harmonizome dataset MPO Gene-Phenotype Associations
Set type: phenotype
Association: gene-phenotype associations from phenotyping studies of knockout mice
Measurement: association by various assays depending on phenotype

Genes (72):
ACVRL1, ADAM19, ADORA2A, AGT, AGTR2, AHR, ANKRD17, BACH1, BMAL1, BMP4, CACNB3, CALCRL, CCM2, COL3A1, CRK, CXCL12, CXCR4, DES, DLL4, EFEMP2, ELN, ENG, ENPP1, ESR2, FN1,
FOXM1, GPR4, HHEX, IDUA, ITGA7, KLF2, LMNA, LOX, LPAR4, LTBP1, MAP3K7, MAPK7, MGP, MRTFB, MYOCD, NOTCH3, NPPA, NRP1, NTF3, PARVA, PDC, PDGFB, PGR, PLEKHA1, PLOD1,
PLXND1, PRKCD, PROS1, PTPRJ, RAMP2, RAPGEF1, REN, ROCK1, S1PR1, SERPIND1, SGCB, SGPL1, SHC1, SHH, SMAD5, STK11, TBX1, TGFBR1, THBS1, TMSB4X, VAV2, ZFAND5

Set: abnormal vascular smooth muscle morphology
any structural anomaly of the nonstriated, involuntary muscle tissue of the blood vessels (Mammalian Phenotype Ontology, MP_0005592)
Link: http://www.informatics.jax.org/searches/Phat.cgi?id=MP:0005592
